Organism: Homo sapiens
Source: Enrichr library Rare Diseases GeneRIF Gene Lists
Set type: genes associated with a disease
Resource: https://www.ncbi.nlm.nih.gov/gene/about-generif

Genes (9):
CCL20, CFTR, DUSP14, IFNGR1, ITGAM, MRC1, NLRP3, TLR2, TREML1

Gene set: Mycobacterium Kansasii
